GO term: cholinesterase activity
Species: Macaca mulatta
Database: Gene Ontology annotations
Description: Catalysis of the reaction: an acylcholine + H2O = choline + a carboxylic acid anion.
Identifier: GO:0004104
Parent terms: is a carboxylic ester hydrolase activity
Child terms with annotated genes: acetylcholinesterase activity (2)
Aspect: molecular function
Evidence codes: IEA electronic annotation; ISS sequence or structural similarity

Genes annotated directly (3):
- CEL (carboxyl ester lipase): enables, IEA
- BCHE (butyrylcholinesterase): enables, IEA; ISS
- ACHE (acetylcholinesterase): enables, IEA
